Organism: Mus musculus
Source: MSigDB 2026.2.Mm, Mammalian Phenotype Ontology

Members (34):
Pdgfra Mir205 Igf1r Map3k11 Cd44 Dgat2 Zfp750 Atr Tars1 Jup Ntmt1 Fgfr2 Itih5 Pthlh Mapk8 Lgr4 Raf1 Egfr Gab1 Fgf10 Ptges3 Eda Bcl11b Esr2 Porcn
Abca12 Fermt1 Sfn Mpv17 Nin Nr1h2 Kl Rhbdf2 Runx2

Set: MP_THIN_EPIDERMIS
reduced thickness of the superficial epithelial portion of the skin
Exact source: MP:0001218
